Compound: PD021789
Species: Homo sapiens
Database: Probes & Drugs

Targets (11):
- CYP1A2 (cytochrome P450 family 1 subfamily A member 2): biochemical pActivity 4.9
- MAPK1 (mitogen-activated protein kinase 1): biochemical pActivity 4.4
- KMT2A (lysine methyltransferase 2A): biochemical pActivity 4.4
- MEN1 (menin 1): biochemical pActivity 4.4
- HPGD (15-hydroxyprostaglandin dehydrogenase): biochemical pActivity 4.65
- TRPV1 (transient receptor potential cation channel subfamily V member 1): cellular pActivity 8.0
- TSHR (thyroid stimulating hormone receptor): biochemical pActivity 4.4
- TP53 (tumor protein p53): biochemical pActivity 4.5
- CYP2D6 (cytochrome P450 family 2 subfamily D member 6 (gene/pseudogene)): biochemical pActivity 5.1
- ALDH1A1 (aldehyde dehydrogenase 1 family member A1): biochemical pActivity 5.25
- CYP3A4 (cytochrome P450 family 3 subfamily A member 4): biochemical pActivity 5.5
